Disease: mitochondrial complex V (ATP synthase) deficiency
Species: Drosophila melanogaster
Database: Alliance of Genome Resources disease annotations
Description: A mitochondrial metabolism disease characterized by impaired function of one or more of the proteins making up the mitochondrial proton-transporting ATP synthase complex.
Identifier: DOID:0111143
Parent terms: is a mitochondrial metabolism disease
Child terms with annotated genes: mitochondrial complex V (ATP synthase) deficiency nuclear type 1 (1); mitochondrial complex V (ATP synthase) deficiency nuclear type 2 (1); mitochondrial complex V (ATP synthase) deficiency nuclear type 3 (2); mitochondrial complex V (ATP synthase) deficiency nuclear type 4 (1); mitochondrial complex V (ATP synthase) deficiency nuclear type 5 (1); mitochondrial complex V (ATP synthase) deficiency nuclear type 7 (1); mitochondrial complex V (ATP synthase) deficiency nuclear type 6 (2)

Associated genes (1):
- ATPsynC (ATP synthase, subunit C): implicated, CEA (ATPsynC<1rev18.3>) PMID:30096161; CEA (ATPsynC<2rev13.3>) PMID:30096161; CEA (ATPsynC<C3>) PMID:30096161; 11 more

Further genes annotated to more specific terms (9):
ATPsynO, ATPsyndelta, l(2)k14505, ATPsynepsilonL, CG15459, Neb-cGP, sun, CG7506, blw
